Organism: Drosophila melanogaster
Source: Gene Ontology annotations
Aspect: biological process
Evidence codes: IMP mutant phenotype

Genes annotated directly (6):
- Rab1 (Rab1): involved in, IMP PMID:24558258
- unc-104 (uncoordinated-104): involved in, IMP PMID:24558258
- teq (Tequila): involved in, IMP PMID:26265729
- AdipoR (Adiponectin receptor): involved in, IMP PMID:23874700
- Akh (Adipokinetic hormone): involved in, IMP PMID:25882208
- JhI-21 (Juvenile hormone Inducible-21): involved in, IMP PMID:29382949

GO term: positive regulation of insulin secretion
Any process that activates or increases the frequency, rate or extent of the regulated release of insulin.
Identifier: GO:0032024
Synonyms: up regulation of insulin secretion; up-regulation of insulin secretion; upregulation of insulin secretion
Parent terms: is a positive regulation of protein secretion; is a regulation of insulin secretion; is a positive regulation of peptide hormone secretion
Regulates: positively regulates insulin secretion
